Organism: Rattus norvegicus
Source: Alliance of Genome Resources disease annotations
Evidence codes: IEA electronic annotation

Associated genes (1):
- Ddr2 (discoidin domain receptor tyrosine kinase 2): implicated via orthology, IEA based on DDR2 (Hsa)

Disease: spondylometaepiphyseal dysplasia, short limb-hand type
A spondyloepimetaphyseal dysplasia characterized by short stature, short limbs and hands, and typical radiological features which include platyspondyly, metaphyseal, and epiphyseal involvement, short tubular bones of the limbs, and abnormal calcification of cartilage that has material basis in homozygous or compound heterozygous mutation in the DDR2 gene on chromosome 1q23.3.
Identifier: DOID:0112196
Synonyms: SMED, Short Limb-Abnormal Calcification Type; SMED, short limb-hand type; SMED-SL; SMED-SL/AC; SMED type 2; SMED Type II
Parent terms: is a autosomal recessive disease; is a spondyloepimetaphyseal dysplasia; is a Dwarfism
